proton transmembrane transport
Xenopus laevis, Gene Ontology annotations

The directed movement of a proton across a membrane.

Identifier: GO:1902600
Synonyms: hydrogen ion transmembrane transport; hydrogen transmembrane transport
Parent terms: is a monoatomic cation transmembrane transport
Aspect: biological process
Evidence codes: IEA electronic annotation; ISS sequence or structural similarity

Genes annotated directly (1):
- hvcn1.L (hydrogen voltage gated channel 1 L homeolog): acts upstream of or within, IEA; ISS

Genes annotated directly: acts upstream of or within, IEA (63):
atp5f1a.L, slc9a1.L, atp6v1g1.S, atp6v1b1.L, slc9b2.L, slc9a8.S, atp6v1h.S, atp5f1b.L, otop2.S, atp6v0e2.S, atp6v1a.S, nnt.L, atp5f1b.S, atp5mc3.L, atp6v1al.L, atp6v1c2.L, atp6v1e1.S, tcirg1.L, atp6v1e1.L, atp6v0a1.L, atp6v0c.S, slc9a7.S, atp5mc2.L, atp6v1f.S, slc9a5.L,
slc9a4.S, atp5f1a.S, atp6v0e1.L, atp6v0a1.S, otop1.S, atp6v1g2.L, atp6v0b.L, atp6v1f.L, atp6v1g3.L, atp6v1g2.S, otop1.2.L, otop3.L, hvcn1.S, slc9a9.L, atp6v0a4.L, nnt.S, atp6v0a2.L, atp6v1g3.S, slc9a1.S, atp6v0c.L, slc9a7.L, atp6v1c1.L, slc9d1.L, atp6v1c1.S, atp6v1c2.S,
slc9a4.L, atp5mc3.S, slc9b2.S, atp6v1h.L, atp6v1a.L, atp6v1b2.L, atp6v0b.S, atp6v1b2.S, slc9a6.L, atp6v0d1.L, atp5mc2.S, atp6v0e1.S, atp6v0d2.L
